# adult behavior

Organism: Bos taurus
Source: Gene Ontology annotations
Aspect: biological process
Evidence codes: IBA biological aspect of ancestor; IEA electronic annotation; ISS sequence or structural similarity

Behavior in a fully developed and mature organism.

Genes annotated directly (2):
- NRXN1 (neurexin 1): involved in, IBA
- SEPTIN5 (septin 5): involved in, ISS

Genes annotated directly: involved in, IEA (7):
CNTNAP2, NLGN3, NRXN2, SHANK1, SHANK2, SLC1A1, TUBA1A

Further genes annotated to more specific terms (28):
- DMRT2 (doublesex and mab-3 related transcription factor 2)
- DMRTA1 (DMRT like family A1)
- ARRB2 (arrestin beta 2)
- CHRNB1 (cholinergic receptor nicotinic beta 1 subunit)
- DBH (dopamine beta-hydroxylase)
- EN1 (engrailed homeobox 1)
- CHRNA3 (cholinergic receptor nicotinic alpha 3 subunit)
- SEZ6 (seizure related 6 homolog)
- DMRTB1 (DMRT like family B with proline rich C-terminal 1)
- DMRT1 (doublesex and mab-3 related transcription factor 1)
- LEP (leptin)
- DMRTC2 (DMRT like family C2)
- CHRNA4 (cholinergic receptor nicotinic alpha 4 subunit)
- CHRNB2 (cholinergic receptor nicotinic beta 2 subunit)
- SEZ6L (seizure related 6 homolog like)
- PAFAH1B1 (platelet activating factor acetylhydrolase 1b regulatory subunit 1)
- AGRP (agouti related neuropeptide)
- SEZ6L2 (seizure related 6 homolog like 2)
- NPY (neuropeptide Y)
- CARTPT (CART prepropeptide)
- BTBD9 (BTB domain containing 9)
- INPP5F (inositol polyphosphate-5-phosphatase F)
- DRD3 (dopamine receptor D3)
- DMRT3 (doublesex and mab-3 related transcription factor 3)
- KCNMA1 (potassium calcium-activated channel subfamily M alpha 1)
- DMRTA2 (DMRT like family A2)
- PUM1 (pumilio RNA binding family member 1)
- CHRNA5 (cholinergic receptor nicotinic alpha 5 subunit)

Identifier: GO:0030534
Synonyms: adult behavioral response to stimulus; adult behaviour; adult behavioural response to stimulus
Parent terms: is a behavior
Child terms with annotated genes: adult feeding behavior (4); adult locomotory behavior (18); behavioral response to nicotine (5); behavioral response to cocaine (1); behavioral response to ethanol (1)
